microRNA set: Syn3
Species: Mus musculus
Database: miEAA, miRTarBase mature

microRNAs (8):
- mmu-miR-466l-5p
- mmu-miR-466k
- mmu-miR-344f-5p
- mmu-miR-31-5p
- mmu-miR-466d-5p
- mmu-let-7b-5p
- mmu-miR-223-3p
- mmu-miR-466i-5p
